Set: xylosyltransferase activity
Species: Homo sapiens
Database: Harmonizome dataset GO Molecular Function Annotations 2025
Description: Catalysis of the transfer of a xylosyl group to an acceptor molecule, typically another carbohydrate or a lipid. (Gene Ontology, GO_0042285)
Link: http://amigo.geneontology.org/amigo/term/GO:0042285
Set type: molecular function
Association: gene-molecular function associations from curated gene annotations
Measurement: association by literature curation

Genes (8):
- GXYLT1 (glucoside xylosyltransferase 1)
- GXYLT2 (glucoside xylosyltransferase 2)
- LARGE1 (LARGE xylosyl- and glucuronyltransferase 1)
- LARGE2 (LARGE xylosyl- and glucuronyltransferase 2)
- POGLUT1 (protein O-glucosyltransferase 1)
- POGLUT2 (protein O-glucosyltransferase 2)
- POGLUT3 (protein O-glucosyltransferase 3)
- XXYLT1 (xyloside xylosyltransferase 1)
